Gene list: A4 noradrenergic cell group
Species: Mus musculus (genes given as human orthologs)
Database: Harmonizome dataset Allen Brain Atlas Adult Mouse Brain Tissue Gene Expression Profiles
Set type: tissue
Association: gene-tissue associations by differential expression of gene across tissues
Measurement: gene expression by in situ hybridization

High expression (1060):
SLC31A1, IGFBP2, CLIC3, AHCYL2, LTAP1, EGFLAM, ARGLU1, PABIR1, PM20D1, NME2, TMED10, PLEKHG3, GOT2, CD164, MOXD1, MRPS6, USP35, HADHB, ISYNA1, ID3, NAGLU, DNAJC3, SHKBP1, SHISA5, MNX1,
RAB33B, TAF3, SPINT2, SORCS1, MRPS7, HSP90B1, ALDH2, CTNNAL1, DNAJC1, PIDD1, PDIA6, PCOLCE2, ERLIN2, NFE2L1, LLGL1, SCRN1, RABEP1, CEP85, CFLAR, MOCS2, SLC22A17, MAVS, SELENOS, FAM229B, DBI,
TPT1, TECRL, SLC24A5, ELOVL7, ITPKB, KL, CD69, OLFML1, GAS6, EMB, ETFB, WNT6, VWCE, PBXIP1, ZNF169, DDX49, F13A1, TMEM252, HMOX1, RBM3, WLS, CGNL1, SOSTDC1, FLII, SMPDL3A,
TBXT, RBPMS, GPX4, ACY3, CIAPIN1, FZD4, PEX6, SLC16A1, F5, TRPM7, AMFR, RLIM, PRPS2, ING3, KRT73, ALG10, DOCK6, COBLL1, GGH, LIMD1, RPS15A, COG7, NSL1, BMP6, FADS1,
TMEM106B, RCN2, CUL4B, SFXN4, RP2, SLC2A1, TM9SF2, AMER1, FHAD1, SLCO5A1, TMEM106A, RPL13, PHF1, IGSF6, MTRF1L, TMEM72, CD63, STRA6, SLC5A3, ADAMTSL2, CA14, ALPL, CD9, SALL4, MUS81,
C11orf97, CYP7A1, TMED3, TTC21A, ALDH7A1, SLC23A2, VEGFD, LRP8, PRXL2A, CC2D1B, THBS1, DACH1, DDX52, CLDN1, DTNB, B2M, AEN, ATG3, SPATA18, CHCHD10, CYB561, OGDH, NDUFA3, SH3BGRL2, NT5C3B,
SLC29A4, SOD1, DHRS13, CYSRT1, BICC1, SP1, IL7R, CAB39L, HIGD1B, PDHA1, ATP13A2, ATOX1, LUM, PIKFYVE, HNRNPF, SRP72, TYSND1, PDK4, ADIPOR1, RPL7, PLTP, SOX21, STOML2, SYNGR2, RBP1,
ATP11A, LGALS3BP, MIX23, NFAT5, LY6G6C, FXYD1, RDH5, FAABTP, OSGIN2, TNKS, PCBD1, ASB14, FAM216A, BSG, DPM2, VCAM1, CD82, UBE2R2, RAB5A, DRC7, ATF4, TNS1, SGMS2, PRDM16, TSPAN31,
CKB, FLNA, SLC6A2, HFE, BRI3, CTSC, AK9, TBC1D9, MKRN2OS, RRAGA, FOXF1, HEXA, SCARF2, S100A8, ATP11C, SLC16A2, RAB11B, IGFBP7, HMBOX1, MYO10, LRRC3C, CKLF, NTAQ1, NAGA, MED30,
RNASET2, SNTB1, TMEM176B, PRR15, TCN2, STRIP2, CLN8, PRKAR2A, CA2, TMEM237, PTPRB, KIF27, SMO, FZD7, DDX25, FANCM, HIGD2A, SCML4, NDUFAF7, DNAI4, DDX5, PIM2, BICD2, TIMM13, TNPO1,
LGALS2, SV2A, ACE, ATP4A, RARRES2, CPT1A, PYROXD2, LRRC71, KIF9, CLDN2, TTC23L, MPEG1, CCDC169-SOHLH2, C1QTNF5, COL8A1, TAF15, SYCP2, RABGAP1, CTSV, PIGQ, TPH1, SNORC, CCDC174, ARMC6, CHID1,
CA12, SLC4A5, ZBTB40, TBKBP1, SLC19A1, ERVFRD-1, GRSF1, LTBP1, EPN3, SHLD1, ATG4B, KDM5D, SCRN2, SQLE, ATP5PO, APOBEC2, DIP2A, TM4SF1, POFUT2, CCND3, P4HB, CCDC157, CA5A, ODF1, PPIA,
POLR2M, AKR1B1, TTR, TMEM135, PPFIBP2, OPTN, HSPE1, TSPAN33, CCL11, SRL, CD81, BTBD2, NIPSNAP2, DPCD, MMP2, MXRA8, RIDA, S100A13, ECI1, SOD3, EPHX1, SYNE2, ZNF106, NAXE, EPAS1,
COL13A1, NPC2, SS18L2, AKTIP, PLEKHS1, NPLOC4, FOLR1, YBX1, SLC26A11, TTC16, BICDL1, HNRNPH2, UBL5, POMGNT1, CHPF, CDR2L, MVB12A, NDUFA2, PAK4, ZNF142, HADHA, NIPA2, PARPBP, STXBP2, SLC4A2,
DAPP1, FKBP2, PLXNB2, PDIA2, ZNHIT2, SHC4, TAS2R60, CD151, PARD6A, VAMP8, EXOSC1, ABHD2, CABCOCO1, ST3GAL1, PHOX2A, KATNIP, NECAP1, CARD9, CA5B, CALML4, PLEKHG2, CRELD2, EIF4E2, PPP3CC, CST3,
BPNT1, TMEM263, SULF1, ECH1, ZNF112, SLC10A6, PDIA4, GPAT4, CD55, ACAA2, WFIKKN2, CTSB, FAM167A, SPARC, COX4I1, EPB41L1, RGS5, PRDM11, PTGDS, PAIP1, POF1B, COL8A2, CFAP100, UQCR11, RBM47,
NSRP1, METTL3, MRPL51, CHD1, RAB3A, TTC12, TAAR9, FAM81B, CCDC51, C16orf78, NANOS3, CACYBP, MRPS10, SLC39A13, KRT31, KRT34, SEMA6D, PRDX1, TMEM151B, TC2N, BCAR3, KIF1C, PRELP, EPPK1, TMEM205,
KCNE2, CFAP70, CYP26B1, SYTL1, GTF2I, IFNLR1, SSC5D, THOC7, DMC1, PEBP1, DRC1, CENATAC, FOXR1, ACAD8, CNN3, ATP5MK, TEDC1, GNL3, NCR1, MAEL, HCFC1R1, RPS17, WFDC2, GPATCH11, FUT9,
USP34, PLEKHN1, SLC27A1, ITGB2, KCTD18, LSP1, HAS1, DHX37, SLC25A13, HACL1, SH3BGRL, DAD1, TRPM5, RAB5IF, PKD2, AQP1, ABO, DUSP18, NXN, ACACB, PARP12, CAPNS1, AXDND1, ZUP1, ELAVL2,
SDF2L1, PRDX5, ADGRV1, OSTF1, SLC10A3, LEPR, IKBIP, TEX56P, PSMD8, RABAC1, ITIH5, EIF4G1, TIMP3, MTHFD1, PRKDC, KRT28, CCDC34, CDV3, B9D1, CCT8, MON1A, DNAH12, MOB1B, PPEF1, PHLDB2,
GLB1L3, LRRC27, EMX2, TM2D2, TMEM186, CDR2, SAXO4, TAPBP, SALL1, AS3MT, ZNF558, GLRX3, CIMAP2, TMEM107, OCEL1, NDUFA9, SLC30A7, RNF19A, CLTRN, DNER, ETFA, SMAD7, ZBTB7A, C5orf15, LETM1,
ACADL, S1PR4, SS18, LRAT, ANXA2, NAALADL2, MMUT, TMEM207, TBC1D5, CTNNA1, FADS2, DLG3, KIAA0753, LAMB2, TSSK1B, SIL1, F11R, DENND6A, PAQR5, ODR4, INSC, RNF152, FKBP9, KCNJ1, LTBR,
NHLH2, MAP3K4, PITX1, KCNA7, SORBS3, TEX35, SUN1, DBX1, KIF2B, FURIN, TMEM69, SDK1, CHCHD1, ACADSB, KLHL11, MYO6, MYL6, CYGB, DYNLT3, ALAS2, RRP15, STARD9, ZNF780A, TBC1D2, NDUFB10,
ECRG4, CLK3, ARF4, DCUN1D1, TOM1L1, TMEM61, PTRHD1, TMEM11, ADIPOQ, DRAP1, RPA2, PABPC1L, HSPA2, EIF4G2, FOXJ1, LATS1, HECTD2, PIP5K1B, PPP2R2D, HEMK1, STK24, TRMT1L, SARAF, RAB21, RCOR2,
PPP6R3, ALDH6A1, UQCR10, MAP3K19, VSIG10, CNTF, KLHL38, SEMA3B, ZFP69, PPP6R1, ZNF326, FAM217A, GNS, CFAP69, FLT1, RP1, NDUFA8, RAP1GAP2, AK3, DYDC1, TGS1, C4orf36, EMC4, ENPP2, C8B,
CPXCR1, PFKFB1, CAT, NDUFB2, SNAP23, NUAK2, DNAAF5, TUT4, KDM6B, OVGP1, TULP1, NPM3, ZNF423, MIER3, DNAH7, HIPK3, MFRP, LAPTM4A, MARCHF8, WASHC4, S100A1, PARN, DIPK1B, SLC7A5, NAA15,
RNF10, ACSL1, ARHGAP44, CD68, ACBD5, MAOA, FBXL15, SIM1, ARL3, CROT, ATP1B3, TRMT112, HNRNPR, HCCS, TSPAN3, WDR77, DBH, PDP2, DHRS3, P2RX2, SLC16A9, EPHB2, KCNH2, MYCBP, PSME2,
BLTP2, COL9A3, TTN, ANKMY1, TIMM9, TEKT4, MRPL34, DGUOK, CCDC47, SMCO2, KLHDC7A, SIN3B, OSTN, NDUFS8, PHAX, GORASP2, DCUN1D5, RUSF1, EXOC3L1, CFAP161, BCLAF1, CFAP263, COX6A1, TRIM72, EPCIP,
ZCCHC2, RFC2, NOTO, APOO, SUCNR1, IGFBP4, BLTP3B, CLPTM1, C9orf78, LRPPRC, MRPL10, MKRN3, NT5C1A, TYMP, HILPDA, MSX1, TOR3A, CFAP57, TMEM171, TAS2R39, SNX17, ARL6IP6, HPGD, PTPRCAP, KLF6,
COX7B, IFTAP, ESRRG, UBXN1, PC, DEPDC5, CA9, WASF3, SERPINF1, ST13, STK39, PPL, CENPC, JPH2, TIMM29, GGNBP2, KLF14, IQCF1, ODAD4, TBC1D12, LRRC10B, DIPK1C, PAX7, CLINT1, HEMGN,
ANTXR1, PRR18, GSDME, PCGF1, EFS, QTGAL, ANKRD65, RAD51, SLC25A39, STKLD1, EFCC1, NIPA1, AUH, MS4A7, AK7, RNF181, GSPT1, TTC33, BLOC1S1, PLEKHH2, GTF2A1, FBXO33, TOP3B, METTL15, ALKBH5,
UBXN10, SLC20A2, DDO, APEX1, DIAPH1, DMRTA1, PGPEP1L, TBC1D1, DSTYK, DGLUCY, DMXL1, TM9SF1, NELFB, P3H2, MIGA1, TMEM208, ENO3, TRPM3, LASP1, TAF4, SMG8, GPR4, SLC28A1, FAM149A, NDE1,
LGMN, NME8, KLK14, AMBP, AK1, MAP2K7, NANOS2, DYNLRB2, SLAIN2, EPM2A, SH2D3C, MRGPRD, FABP12, PLCL1, USP19, IDO1, UNC50, ATG9B, COL4A1, MOB4, SMAD6, CYP4F2, MLLT1, ARL5A, TRAPPC4,
OVCH2, FYTTD1, APOE, CFAP44, PRLR, KPNA7, HOXC9, PCOLCE, SYF2, DDX60, TMTC2, GPR65, GNG4, CLUH, NAAA, DOCK11, NTRK2, RTRAF, TSNAXIP1, ATR, DAP, PID1, THOC5, CPD, LBH,
NICN1, CDC27, EFR3B, TMEM225, RBFOX2, CCDC180, LRP5, TAS2R38, IL6ST, C6orf118, TNFSF8, CLEC14A, LPCAT2, MSI1, TBC1D15, NFYA, RAB22A, TSPAN15, ARMCX6, FAM117A, RPS4Y1, GM2A, LDAF1, KCNA10, ALS2,
DNAJC9, ITGB1, LRRC1, DNALI1, RALGPS1, CAPSL, ZBTB35, NAP1L4, PXMP2, ATP6V1G1, C1orf50, SRSF9, EIF3D, ATG16L1, ACSM3, SLC34A2, CDA, OTOG, SLC39A12, MAX, SAT1, PLA2G7, TXLNG, HSPB8, SMC1A,
SLC25A17, URB2, STX18, PMEPA1, CFAP126, TRAPPC11, ARHGAP5, SPAG8, MTO1, HTR2C, OR4K1, LRRC69, TCIRG1, REEP1, DPP7, DNM1, DAB2, CFAP43, PORCN, NUBP1, IFT81, GID4, ITGA5, NIBAN2, HSPG2,
SLC25A11, KYAT3, AMIGO2, CP, INO80, CDK12, TTLL5, RASSF4, TRABD, KCNK7, MRPL33, NOM1, PGP, ANXA11, FASTKD2, NDC1, TLR5, MSN, PPIB, ZDHHC19, DECR1, ATP1A2, IGDCC4, EFL1, SRXN1,
PPIL6, APPL2, BRS3, FAM91A1, HEBP2, STEAP2, SRP19, CDX4, HSPBAP1, SNU13, HMCES, C10orf62, PRKN, UPK2, JAGN1, MRPS33, UBQLN4, TTC36, BTBD7, ODAD1, DIO1, FGD1, FSIP2, INMT, GIP,
ZMYND10, TBX3, GOLGB1, SCAPER, DRC2, SEC11A, AZIN2, PDE12, KICS2, PPIH, C1orf146, TAAR2, NHSL1, PRR16, LARP4, CCDC63, SLC67A1, SRA1, SDCBP, FERMT3, TRIOBP, OSMR, ALKBH6, LRFN4, AKNA,
TMEM204, NOXRED1, ZNF707, FNDC5, PTPN9, PLAA, CASP6, PSME4, PREP, CD109, ADGRE1, XKR6, DCT, SLC6A20, CCDC6, NUCB1, ACAD11, OPA3, RAN, SYS1, ZFP28, MRPL13, LAMB1, TP53INP2, PGRMC1,
CXCR4, MAGED1, DNAAF6, HOPX, GPR143, KCNMB1, MYO1E, ATP6V1F, ATL2, C12orf56, LRCH1, MIA, CBFB, SH3D19, TFIP11, TIGD4, WWC1, AQP11, CFAP141, MSRB3, HNRNPAB, PRKAA2, INS, SIAH2, SPATA4,
NEXN, EYA3, POM121L2, COX11, MTA3, SPN, PCDH9, IFT43, CPEB2, LIN52

Low expression (537):
ARHGAP19, BNIP2, RBM19, BPIFB3, CRY2, PRKAR2B, ARPP21, PPP2CA, CD300LB, CNGA1, POLR2C, SLC49A4, ARF3, ANKRD13C, FHIT, AADAT, ZNF786, DTYMK, DNASE1L3, RNPC3, KIAA1328, CERCAM, BNC1, SNRPD2, KLHL10,
MKLN1, JPH4, HEATR1, APOA5, RMND1, HIGD1C, GBX1, PTGES3L, ABHD12B, DPF1, NUDT16, LOC102723545, SLTM, EPN2, OR8H1, GRHL1, ASXL3, PQBP1, RYR1, CCN3, HARS2, LRRC25, SLC13A5, GABRB3, PARD6B,
C19orf67, MYH4, GRPR, ACSF3, CDCA3, TFPT, TRPM6, KAT7, ILKAP, LAP3, RBL1, KCNH5, PODNL1, LANCL2, APPBP2, HOXB4, RNPS1, DGKK, FCER2, HTR1A, ZMAT5, PSMA8, SGIP1, SMC4, MID1IP1,
METTL14, ITGA11, SLA2, LRRC40, ADAM10, FRAT1, SSH2, ZFYVE1, DOK3, CD3D, CDK19, IL18R1, RPUSD1, GPS2, UHRF1, ADD1, BDKRB1, KLK9, NPY1R, SNRPA1, ATP11B, GABRA5, TRA2B, UCMA, PLK4,
COL22A1, CA4, KDM8, GABRA4, ILK, RORB, RAD54B, BDNF, CELSR3, SMU1, CSNK2A1, CD38, XIRP2, NOP16, SPATA2L, CA8, MUC15, RNF144B, HGD, ZNF189, MYCL, MBD3L1, PIK3R5, LIME1, RNF111,
METAP1D, BCL7C, SMPD4, EDDM3B, COL19A1, AP5M1, ZBTB11, ANAPC13, PCDHA7, MISP, E2F2, AGER, VPS16, FEM1A, TRIM21, ARX, TIPIN, POLD1, L3MBTL3, IL34, CEP95, PALLD, PCDHA4, LLGL2, N4BP2L1,
MYO1G, ASIC4, ETS2, LRIT2, PLB1, SEMA4D, MTREX, RARS2, FNBP4, NOL3, KLHL5, CLSPN, AFG1L, UCKL1, DAP3, PRSS50, NEIL3, SENP3, IPO13, NUDCD3, KRI1, GRIN1, RDH16, BMP4, VSIR,
CWC15, EPM2AIP1, GALNT18, CASP4, ADH4, CCDC59, TMEM248, TSPAN13, ARFIP2, PRPF38A, PLCXD3, NELFE, ULK3, TSKS, DKK2, DERA, FAM241B, CCL24, UBE2G2, DYRK1A, NOC2L, SF3A1, C18ORF21, ACO1, AP3D1,
LINGO1, TOMM6, TXNDC9, SHISA9, S100G, CARD11, MYBPH, LRWD1, SLC9A2, ZDHHC4, KCNB1, DYRK1B, CNOT10, AIMP2, DUSP6, KMT2C, DHFR, DKKL1, TMEM245, VPS37A, STC1, MTERF4, CA3, POT1, GTF3C5,
ANKS4B, SMYD1, KAT2A, RALBP1, ANGPT2, DCTPP1, ATXN7L3B, LSM6, MBL2, CRNKL1, GRIN2B, TEX2, CFAP298, LPAR4, RLBP1, LRRC45, GLOD5, ARHGEF25, EXOSC2, SPSB2, SSR3, RXFP3, SBNO1, POLR1H, POU2F2,
SAMD5, CINP, CD163, CYP21A2, OTUD6A, NEURL1, ZNF43, SOX8, TMPRSS7, GPANK1, SERINC1, DHH, GPN2, PLPP7, TMEM17, DCAF17, LBX1, CCL28, KCNA5, CBLC, AIPL1, FLI1, GSC, ANKRD13D, IL27RA,
CIAO3, RHBDL2, MARCKSL1, EFNA3, PLEKHG5, SECISBP2L, MCM3, CORO1C, PFN4, SPINDOC, ACVR2B, GPR17, ILF2, SLCO2A1, VSIG10L, PCDHA11, FBP2, KCTD4, IFIT1B, PCDHB12, SART3, ANKRD34A, TMEM91, PAPOLG, SDHA,
SEPTIN14, MARVELD2, LINS1, ADAM12, AVEN, RIMS2, TAC3, OMA1, EEFSEC, SMG5, SFXN1, CPSF3, PFKL, SIX3, VPS72, METAP2, SZRD1, LMBR1, CDKL5, GCC1, EMC2, SSH3, BLCAP, CPB2, RBCK1,
MAT1A, CUTC, SHANK3, MYBBP1A, DCPH1, UTP15, SSTR1, ARHGAP1, KCNQ5, ADGRF2P, ZNF623, ENOX1, SPACA7, FOXD4, BCL11B, EFCAB6, LHX2, AMOTL1, TTC8, MYBPC2, C1QTNF9B, PHF23, VTI1B, GALNT11, UBE2D1,
CYBA, SPTBN1, NHLH1, RBM18, GBP7, PGM2, PFDN2, MCPH1, CLDN7, SPTBN4, RPAP2, MYEF2, YY1, MEOX1, KBTBD11, UBAP2, MYADM, MAPT, CD300LD, LRTM1, PNMT, SSRP1, ERG, ZFP64, ERCC8,
NAA16, CPA4, UQCRQ, APBB3, C1D, C1orf21, SQOR, DAB1, RPS6KB1, SLC35G6, KCNJ6, FHL5, PCDHA10, AP1S1, GABBR2, TXNRD2, ALX1, CSMD1, ZSWIM3, LCOR, TMCC3, HABP2, ARHGAP4, SENP7, CHST6,
USP37, HIP1, RAB9A, GLOD4, WAC, RAB27A, LYPD1, RETREG1, WIPF1, DPY30, TLE3, FIGLA, PEX12, PIK3C2A, P3H3, ZDHHC6, DUSP10, QPCTL, UBE2E3, OBI1, SNAPC1, TSLIG3C, HHIPL1, SIRPA, GRK5,
CCDC83, CZIB, FGR, KLHL3, CHAC1, ZNF346, CUL2, PRKAG2, TMC1, EEPD1, CYP1A1, TOP1, BHLHA15, CPA1, DCDC2, PRSS23, USP28, PELI3, PAH, FUBP1, FJX1, ACOT12, SEC63, RNF138, RFLNB,
IER3IP1, NME3, MB, ARID3B, TMEM9, MCM7, NME4, DNTTIP1, RTN1, TRAFD1, DLGAP1, ABI2, GJB2, LMO1, FERMT1, PCDHA12, RAD51AP1, CCDC82, SLC15A2, INPP1, XRCC4, ACTBL2, PCDH10, PTX3, DCTN6,
CDH8, TMEM175, MTF2, VASH1, SPAG5, IL2RB, CNTN4, RAPGEF1, ARHGAP21, ZNF697, LRRC19, PRR3, EIF4A1, NLRC4, PPM1M, CRX, MPO, ZBTB24, AASDHPPT, GTF2F2, RFX7, ZNF706, CAV3, PPP1R35, PTRH2,
GRIP2, ZNF790, USP13, CXCL13, CSE1L, GALC, PPP2R1A, PMPCA, ARF6, BCL2L2, SAA1, PLPP2, HOXC12, STMN4, VKORC1L1, RDH12, DLX6, IL18BP, LZTS3, MRNIP, ST7, NCAPH, DHCR7, TRAPPC3, ZNF569,
HOMER2, KCNJ2, ZSCAN20, SUSD6, PCDHB4, EVI2A, TUBG2, PCDHA3, SOWAHA, LRRTM4, PPP1R9B, IFNGR2
